# GO0051152 positive regulation of smooth muscle cell differentiation

Organism: Mus musculus
Source: miEAA, miRWalk GO mature

microRNAs (1):
mmu-miR-1a-3p
